Organism: Homo sapiens
Source: DISEASES (Jensen lab), knowledge channel; confidence from 1 to 5

Genes annotated directly (2):
- SAA2 (serum amyloid A2): confidence 3, AmyCo
- SAA1 (serum amyloid A1): confidence 3, AmyCo

Genes annotated directly: confidence 5, MedlinePlus (33):
- ABCB1 (ATP binding cassette subfamily B member 1)
- ABCG5 (ATP binding cassette subfamily G member 5)
- ABCG8 (ATP binding cassette subfamily G member 8)
- ACTG2 (actin gamma 2, smooth muscle)
- APC (APC regulator of Wnt signaling pathway)
- ATG16L1 (autophagy related 16 like 1)
- FLNA (filamin A)
- HLA-DRB1 (major histocompatibility complex, class II, DR beta 1)
- IL10 (interleukin 10)
- IL10RA (interleukin 10 receptor subunit alpha)
- IL10RB (interleukin 10 receptor subunit beta)
- IL12B (interleukin 12B)
- IL23R (interleukin 23 receptor)
- IRF5 (interferon regulatory factor 5)
- IRGM (immunity related GTPase M)
- JAK2 (Janus kinase 2)
- LMOD1 (leiomodin 1)
- LRRK2 (leucine rich repeat kinase 2)
- MUC2 (mucin 2, oligomeric mucus/gel-forming)
- MUTYH (mutY DNA glycosylase)
- MYH11 (myosin heavy chain 11)
- MYLK (myosin light chain kinase)
- NOD2 (nucleotide binding oligomerization domain containing 2)
- NRG1 (neuregulin 1)
- NRG3 (neuregulin 3)
- PTPN2 (protein tyrosine phosphatase non-receptor type 2)
- SEMA3C (semaphorin 3C)
- SEMA3D (semaphorin 3D)
- SLC22A4 (solute carrier family 22 member 4)
- SLC22A5 (solute carrier family 22 member 5)
- STAT3 (signal transducer and activator of transcription 3)
- STK11 (serine/threonine kinase 11)
- TYK2 (tyrosine kinase 2)

Genes annotated directly: confidence 5, MedlinePlus | confidence 4, UniProtKB-KW (6):
- NRTN (neurturin)
- GDNF (glial cell derived neurotrophic factor)
- EDNRB (endothelin receptor type B)
- EDN3 (endothelin 3)
- RET (ret proto-oncogene)
- SOX10 (SRY-box transcription factor 10)

Genes annotated directly: confidence 4, UniProtKB-KW (4):
ECE1, KIFBP, L1CAM, ZEB2

Term: ICD10:K5
